melioidosis
Mus musculus, Alliance of Genome Resources disease annotations

A primary bacterial infectious disease that results in infection, has material basis in Burkholderia pseudomallei, which is transmitted by contact with the contaminated water or soil. The infection has symptom fever, has symptom respiratory distress, has symptom chest pain, and has symptom stomach pain.

Identifier: DOID:5052
Synonyms: acute and fulminating melioidosis; melioidoses; Nightcliff gardener's disease; pseudoglanders; subacute and chronic melioidosis; Whitmore's disease
Parent terms: is a primary bacterial infectious disease; is a Burkholderia Infections
Evidence codes: IEA electronic annotation

Associated genes (19):
- Ifna1 (interferon alpha 1): marker via orthology, IEA based on IFNA1 (Hsa)
- Ifna6 (interferon alpha 6): marker via orthology, IEA based on IFNA1 (Hsa)
- Plaur (plasminogen activator, urokinase receptor): marker via orthology, IEA based on PLAUR (Hsa)
- Tlr5 (toll-like receptor 5): marker via orthology, IEA based on TLR5 (Hsa) | implicated via orthology, IEA based on TLR5 (Hsa)
- Ifna2 (interferon alpha 2): marker via orthology, IEA based on IFNA1 (Hsa)
- Ifna16 (interferon alpha 16): marker via orthology, IEA based on IFNA1 (Hsa)
- Ifna7 (interferon alpha 7): marker via orthology, IEA based on IFNA1 (Hsa)
- Ifna4 (interferon alpha 4): marker via orthology, IEA based on IFNA1 (Hsa)
- Ifna14 (interferon alpha 14): marker via orthology, IEA based on IFNA1 (Hsa)
- Ifna5 (interferon alpha 5): marker via orthology, IEA based on IFNA1 (Hsa)
- Trem1 (triggering receptor expressed on myeloid cells 1): marker via orthology, IEA based on TREM1 (Hsa)
- Ifnab (interferon alpha B): marker via orthology, IEA based on IFNA1 (Hsa)
- Ifna15 (interferon alpha 15): marker via orthology, IEA based on IFNA1 (Hsa)
- Ifna12 (interferon alpha 12): marker via orthology, IEA based on IFNA1 (Hsa)
- Ifna11 (interferon alpha 11): marker via orthology, IEA based on IFNA1 (Hsa)
- Ifna13 (interferon alpha 13): marker via orthology, IEA based on IFNA1 (Hsa)
- Irak3 (interleukin-1 receptor-associated kinase 3): marker via orthology, IEA based on IRAK3 (Hsa)
- Ifna9 (interferon alpha 9): marker via orthology, IEA based on IFNA1 (Hsa)
- Serpinf1 (serine (or cysteine) peptidase inhibitor, clade F, member 1): marker via orthology, IEA based on SERPINF1 (Hsa)
